D-glucose import across plasma membrane
Drosophila melanogaster, Gene Ontology annotations

The directed movement of D-glucose from outside of a cell, across the plasma membrane and into the cytosol.

Identifier: GO:0098708
Synonyms: glucose import across plasma membrane; glucose import into cell
Parent terms: is a hexose import across plasma membrane; is a D-glucose transmembrane transport
Aspect: biological process
Evidence codes: IMP mutant phenotype

Genes annotated directly (1):
- Smvt (Sodium-dependent multivitamin transporter): involved in, IMP PMID:34830305
